GO term: phosphotransferase activity, alcohol group as acceptor
Species: Gallus gallus
Database: Gene Ontology annotations
Description: Catalysis of the transfer of a phosphorus-containing group from one compound (donor) to an alcohol group (acceptor).
Identifier: GO:0016773
Parent terms: is a transferase activity, transferring phosphorus-containing groups
Child terms with annotated genes: tRNA 2'-phosphotransferase activity (1); NAD+ kinase activity (2); adenylylsulfate kinase activity (2); choline kinase activity (1); dephospho-CoA kinase activity (2); ATP-dependent diacylglycerol kinase activity (11); dolichol kinase activity (1); ethanolamine kinase activity (3); galactokinase activity (2); glycerol kinase activity (2); glycerone kinase activity (1); hexokinase activity (5); ketohexokinase activity (1); mevalonate kinase activity (1); pantothenate kinase activity (2); protein kinase activity (480); pyruvate kinase activity (1); ribokinase activity (1); D-xylulokinase activity (1); phosphofructokinase activity (8); pyridoxal kinase activity (1); sphingosine kinase activity (1); riboflavin kinase activity (2); glycerate kinase activity (1); N-acylmannosamine kinase activity (1); nucleoside kinase activity (5); N-acetylgalactosamine kinase activity (1); ADP-specific glucokinase activity (1); L-seryl-tRNA(Sec) kinase activity (1); gluconokinase activity (1); acylglycerol kinase activity (1); alkylglycerol kinase activity (2); glucose-1,6-bisphosphate synthase activity (1); hydroxylysine kinase activity (1); nucleoside phosphotransferase activity (1); fucokinase activity (1); ribosylnicotinamide kinase activity (2); sedoheptulokinase activity (1); triokinase activity (1); polynucleotide 5'-hydroxyl-kinase activity (3); inositol tetrakisphosphate kinase activity (2); inositol trisphosphate kinase activity (4); phosphatidylinositol kinase activity (21); nicotinate riboside kinase activity (2); seryl-selenocysteinyl-tRNA kinase activity (1); protein-ribulosamine 3-kinase activity (2); inositol pentakisphosphate kinase activity (1)
Aspect: molecular function
Further genes annotated only to more specific terms: 565
Evidence codes: IBA biological aspect of ancestor; IEA electronic annotation; ISS sequence or structural similarity

Genes annotated directly (3):
- POMK (protein-O-mannose kinase): enables, IBA; IEA; ISS
- FAM20CL (family with sequence similarity 20, member C-like): enables, IBA
- FAM20B (FAM20B, glycosaminoglycan xylosylkinase): enables, IBA; IEA

Genes annotated directly: enables, IEA (9):
ADPGK, FGGY, G6PC, GALK1, GALK2, GK2, GK5, PDXK, PIK3C3

Shown not to apply (1):
- FAM20A (FAM20A, golgi associated secretory pathway pseudokinase): enables, IBA
